ZNF121 (zinc finger protein 121)
Homo sapiens, ChEA3 tissue library, upper GI

Content: genes co-expressed with the factor in samples of this tissue

Co-expressed genes (300):
CACNA1A, NPM1P40, SDC3, HNRNPA1P54, RP11-325O24.5, HEPACAM, YIPF4, KCNJ3, ZNF280B, FGF23, CHST12, L2HGDH, ZNF397, CTD-2062F14.2, PGBD4, PRRG3, SCIN, RP11-290O12.1, FAM241A, FBXO15, DCD, DPPA4, GCNT4, PCDHB1, GDPGP1,
ZNHIT1, HSPA4, RIT1, FBXL18, ZNF26, PPM1N, SYT14, AC109486.1, MIA2, AC006509.7, MSR1, C2CD3, ZNF268, TMEM45A, RIC8B, GPM6A, TTC39C, SCYL3, CFAP69, TMEM212, GABBR2, FCRL5, RPAP2, PARD6B, KYNU,
CLN5, KLHL34, FSIP2, GNRHR2, GBP1P1, TFDP2, SLC2A4, ZNF70, LCMT2, NABP1, TTC7B, SAG, RPGRIP1, RP11-354K4.1, MYOG, SSH1, WDPCP, USP8, AVL9, COL8A1, PDGFA, FAM107A, MTHFD2P1, RP11-113I24.1, FTO,
SINHCAFP3, BCDIN3D, HLA-DQA1, CFAP54, CCDC122, TRABD2A, LMOD3, MIPOL1, RP11-93O17.2, KIAA1328, SRGAP1, FADS3, PIAS2, SENP5, CCDC144BP, NEDD4, IREB2, ZNF426, ATP9B, LRRC69, ADAM32, NOPCHAP1, ZC3H11D, PLCE1, PLD5,
SLC3A1, MAB21L3, RP11-229P13.2, REL, MAFF, KLLN, SPATA17, SZT2, RP11-536C10.3, AC008914.1, TIMM50, TMTC3, USF1, OPHN1, PCNX2, ASB3, MTO1, SFT2D2, TRIM41, CHST5, SHOX, MTND1P23, IGHVII-30-43, FRK, WIPF3,
ASTN2, FAM228B, ZBTB20, UBE2W, SCLY, CYP46A1, AC008810.1, AL135745.1, PLA2G4C, ATP5F1A, SENP2, TTC39B, PTGIR, RP11-628J14.1, SLC35E3, CPEB1, AC000367.1, TPRXL, TBC1D8B, PARP15, PPARA, SCAND2P, PLEKHA3, MMAB, MMS22L,
ARHGEF26, CADPS, MIXL1, CARD8, GPR85, SLC30A7, ABCC9, APOBEC3D, ME2, ANK3, DDHD1, ZNF302, TPH1, APOOL, NCALD, CYSLTR1, PCDHA4, SLC60A2P1, NTNG1, CCDC169, FGF8, TNRC6B, RNASEH2B, ZNF7, BTN3A2,
TMEM106B, RILPL1, MRPS23, ATAD3C, RP11-38O23.4, RP11-749H20.3, SPP2, SRGAP2B, CDH6, OSBPL6, RPSAP48, SRSF6, XAF1, TFPI, TRIM72, NEUROD2, ORC6, ATXN3, BTBD9, KARS1P3, DDX6, ZSWIM1, XRCC2, SULT1A1, ADAMTSL3,
GTF2IP13, KAT7, DCUN1D3, CAMK2B, GRAMD4P3, CD47, SLX4IP, BICC1, TTC19, GRIN2A, GIGYF1, SPTLC3, SMAD2, ZNF83, KLRD1, SFI1, RP11-179A10.2, KANK1, PCDHGA10, CCNI2, SULT1B1, CFLAR, MACC1, NR6A1, CRB1,
EFR3B, PTEN, SLC13A5, ZNF37A, SRD5A1, MVP, TULP4, PDK1, RP11-617J18.1, MLLT3, WDR43, RP11-484L7.1, SIX3, HMGN1P14, SOX11, ZNF688, KPNA5, SOD2, ADAM17, HS3ST3B1, LCLAT1, LINC02898, CYP4F9P, BLOC1S6, FOXP1,
ARID3A, PRDM5, RP3-428A13.1, INTU, PLA2R1, BROX, ZNF37BP, CDIN1, CNNM2, RAD54L2, KCNJ15, REXO1L6P, RP11-694O4.1, KCNE4, GJD2, CCDC144A, AC131056.6, CNKSR2, RP11-154D6.2, RP5-994D16.11, PRCP, SHISA9, RP11-358L22.2, ARID5B, NEGR1,
SPATA4, UBXN6, GOLGA8EP, IL5RA, PSG6, IFI44L, RP11-217O12.1, CUL4AP1, AC009299.4, HNRNPA1P40, ZNF100, CLN3, RP11-274M17.1, BTBD1, RAB12, SNRPBP1, BMPR1B, NMD3, MORC4, GUCA1C, MOSPD2, KCNJ2, FAM111B, TRAPPC3L, PEAK1
